NONMMUG037180
Mus musculus, miEAA, NPInter mature

microRNAs (3):
- mmu-miR-133b-3p
- mmu-miR-133c
- mmu-miR-493-3p
